# GATA3 (GATA binding protein 3) (part 7 of 8)

Organism: Homo sapiens
Source: UniBind robust binding sites
Method: ChIP-seq peaks with a well-placed motif match, within 1000 bases of a transcription start site; from most of the collection's experiments

Genes with a site, most supported first, continued:
RAB40C, METTL26, RHOT2, SSTR5, SSTR5-AS1, CACNA1H, TPSB2, UQCC4, TELO2, CRAMP1, NUBP2, SPSB3, TBL3, ENSG00000277602, GFER, E4F1, CCNF, ENSG00000215154, LOC652276, PRSS27, ENSG00000289222, PAQR4, ZSCAN10, LOC124903629, ZNF213,
ZNF213-AS1, OR1F1, ZNF200, TIGD7, ZNF75A, DNASE1, CREBBP, TRIDDENT, LINC01569, TFAP4, DNAJA3, AC012676.3, AC023830.2, ROGDI, GLYR1, ENSG00000260338, AC005774.2, METTL22, USP7-AS1, AC087190.2, RN7SL493P, ATF7IP2, LOC105371079, LITAF, AC010654.1,
RSL1D1, ENSG00000263307, GSPT1, ENSG00000175604, MIR4718, ERCC4, MRTFB, PARN, RRN3, ENSG00000260735, AC026401.2, CEP20, ENSG00000261448, AC009152.3, ENSG00000260430, AC130456.1, AC130456.4, TMC5, ENSG00000279747, CCP110, VPS35L, GPRC5B, THUMPD1, DNAH3, CRYM,
SMG1P3, ENSG00000258186, METTL9, AC005632.3, PDZD9, CDR2, CDR2-DT, SLC68A2P, AC127459.1, PRKCB, MIR1273H, LCMT1, LCMT1-AS1, ZKSCAN2, ZKSCAN2-DT, GSG1L, SBK1, LOC124903670, IL27, NUPR1, ENSG00000288656, ENSG00000289755, ENSG00000289756, AC145285.2, AC145285.6,
NFATC2IP, SPNS1, ENSG00000261067, ENSG00000284649, AC009093.4, SLC7A5P1, ENSG00000288632, AC009133.4, MAZ, AC009133.2, TMEM219, TAOK2, HIRIP3, INO80E, GDPD3, CORO1A, ENSG00000261416, SGF29P2, ENSG00000278922, ENSG00000260899, TMEM265, ENSG00000280211, ZNF646, FUS, ITGAX,
ZNF843, AC026471.3, RUSF1, RUSF1-DT, AHSP, VN1R64P, AC106730.1, RBM22P13, ZNF267, DUX4L45, ENSG00000260087, ENSG00000260724, FRG2GP, SHCBP1, ENSG00000280376, RPL23AP72, LONP2, LOC105371240, SYNAGE, ZNF423, NCOA5LP, LINC02128, SALL1, LOC105371256, ENSG00000261047,
ENSG00000260057, ENSG00000261190, AC007342.1, AC007347.1, AC109462.1, AC092140.1, AC026461.3, MT1M, MT1X, ENSG00000259827, HERPUD1, AC012181.2, ENSG00000260148, ARL2BP, AC009090.1, POLR2C, CCDC102A, ADGRG1, ENSG00000288753, GINS3, AC009118.2, SETD6, ENSG00000289004, CDH8-AS1, PPIAP48,
AC012325.1, ENSG00000246898, AC010542.4, CMTM3, NAE1, CIAO2B, CES2, PHAF1, E2F4, ELMO3, FBXL9P, TMEM208, FHOD1, PLEKHG4, LRRC36, HSD11B2, AC009061.1, ATP6V0D1, ATP6V0D1-DT, RIPOR1, AC027682.6, NUTF2, ENSG00000289991, AC020978.3, RNU6-1262P,
ENSG00000279649, RNU4-30P, TANGO6, HAS3, SNTB2, ENSG00000260914, PDF, AARS1, ENSG00000260537, AC012184.1, PHLPP2, ZNF821, IST1, AC009075.1, ENSG00000261774, ZFHX3-AS1, ENSG00000279420, AC009120.4, GLG1, AC099508.1, AC099508.2, ZFP1, RPS4Y1P1, RNU6-758P, CFDP1,
AC009163.7, TMEM231, AC025287.2, ADAT1, KARS1, AC010528.1, MON1B, ENSG00000280274, AC092376.3, AC009159.2, ENSG00000279378, DYNLRB2, ENSG00000259867, ARLNC1, CMC2, CENPN, ENSG00000286221, ATMIN, ENSG00000260213, C16orf46, ENSG00000245059, LOC101928392, AC009063.1, SLC38A8, HSDL1,
DNAAF1, COTL1, AC025280.1, AC092275.1, GINS2, COX4I1, EMC8, AC092723.5, ZCCHC14, ENSG00000260498, ZFPM1-AS1, ZC3H18, ENSG00000289151, MVD, SNAI3-AS1, ENSG00000224888, ANKRD11-AS3, ENSG00000200084, TCF25, TUBB3, AC092143.2, URAHP, RPH3AL, ENSG00000262294, VPS53,
DBIL5P, GLOD4, MRM3, NXN, PRPF8, AC130343.2, RPA1, SMYD4, RTN4RL1-AS1, AC099684.3, OVCA2, AC090617.10, AC090617.2, AC090617.1, TSR1, ENSG00000289388, CTNS, SHPK, ENSG00000262304, P2RX5, AC087292.1, AC127521.1, AC118754.2, MED11, AC091153.4,
PSMB6, SPAG7, AC004771.4, NUP88, RPAIN, ENSG00000282980, TXNDC17, KIAA0753, LOC122526780, ALOX12P2, SPICP3, ENSG00000215067, RNASEK, BACC1, ENSG00000289977, SLC2A4, NEURL4, ENSG00000224647, NLGN2, TMEM256, ENSG00000262481, TNFSF12, TNFSF12-TNFSF13, TP53, RPL29P2,
ENSG00000288748, ENSG00000288929, KDM6B, RNF227, CNTROB, TRAPPC1, ENSG00000279174, PER1, RANGRF, ENSG00000289984, NTN1, CFAP52, STX8, AC005291.2, AC015908.2, ENSG00000289964, ARHGAP44, AC005277.2, AC005304.1, MGC12916, AC005863.1, ENSG00000251537, AC005324.5, TRIM16, PIGL,
MIR1288, ENSG00000265401, ENSG00000239203, ENSG00000277108, SNORD49A, ZNF287, AC104024.3, ENSG00000278864, AC055811.1, RASD1, RAI1, RAI1-AS1, DRC3, TOM1L2, AC127537.1, LINC02076, ENSG00000273018, SACK1G, ENSG00000262074, B9D1, AC124066.1, MAPK7, RNF112, AC115989.1, ALDH3A1,
AC005730.3, RNU6-258P, TMEM11, TMEM11-DT, MAP2K3, AC233702.7, LINC02002, LOC105371597, NOS2, RPS7P1, SNORD42B, ERAL1, ENSG00000263709, ENSG00000178082, TP53I13, AC104564.3, ENSG00000290082, ENSG00000263370, ENSG00000265743, UTP6, ENSG00000263369, ENSG00000290975, PSMD11, AC079336.1, AC079336.4,
ENSG00000279781, MYO1D, MYO1D-DT, AC024614.2, LOC105371735, ENSG00000265356, TMEM132E, TMEM132E-DT, ENSG00000243423, NLE1, SLFN13, AC015911.5, TAF5LP1, TAF15, AC015849.2, CCL5, 7SK, RDM1, CCL3-AS1, CCL4, CCL4L2, LOC105371749, PIGW, MYO19, AC243654.1,
MIR4726, PSMB3, ENSG00000244086, LASP1, ENSG00000266048, LRRC37A11P, ENSG00000266101, MIEN1, GRB7, THRA, WIPF2, RNA5SP441, IGFBP4, ENSG00000279775, AC073508.3, ENSG00000291165, KRT28, KRTAP2-1, KRTAP4-6, KRTAP9-9, KRTAP9-6, TBC1D3P7, KRT13, KRT42P, AC125257.2,
DHX58, ENSG00000267658, CAVIN1, NAGLU, ENSG00000266929, PSMC3IP, AC067852.5, BECN1, PSME3, MIR6781, RPL27, IFI35, VAT1, ENSG00000267681, ENSG00000267002, ENSG00000267340, LOC124904138, DHX8, DUSP3, HDAC5, UBTF, GRN, ITGA2B, EFTUD2, DNAAF19,
ENSG00000264589, MAPT-IT1, WNT3, RNU7-186P, NPEPPS, TBX21, OSBPL7, AC018521.3, SP2, ENSG00000263798, CDK5RAP3, AC018521.4, ENSG00000289599, MIR1203, TTLL6, CALCOCO2, LOC124900395, ENSG00000248895, ATP5MC1, UBE2Z, ENSG00000248278, SNF8, ENSG00000289021, GIP, ENSG00000251550,
AC091180.5, PHB1, SLC35B1, AC015795.1, RNU6-1313P, ITGA3, PICART1, PDK2, AC002401.4, PPP1R9B, TMEM92, AC021491.3, TOB1, TOB1-AS1, AC005920.4, NME2, AC006141.1, LINC01982, ENSG00000263125, ENSG00000263096, MMD, ENSG00000262408, AC004584.1, AC015813.4, TSPOAP1,
TSPOAP1-AS1, ENSG00000285897, SEPTIN4, AC025521.1, RN7SL716P, ENSG00000278863, RPS6KB1, ENSG00000241913, RNFT1, RNFT1-DT, TBC1D3P1-DHX40P1, LOC105371848, SCARNA20, ENSG00000266943, ENSG00000289926, MED13, LIMD2, CCDC47, DDX42, TEX2, LRRC37A3, CEP112, PITPNC1, RN7SL622P, C17orf58,
ENSG00000266117, ENSG00000237854, LOC124904048, ENSG00000291214, AC005332.4, ENSG00000290793, AC005332.1, WIPI1, AC118653.1, LINC01152, SOX9-AS1, TTYH2, MGC16275, DNAI2, GPRC5C, CD300LD-AS1, ENSG00000264659, RAB37, NAT9, SLC38A12, HID1, ATP5PD, KCTD2, ARMC7, ENSG00000279035,
SUMO2, GRB2, ENSG00000265342, MIR3678, MIR6785, SAP30BP-AS1, GALK1, WBP2, TRIM47, ENSG00000279382, EXOC7, SPHK1, SNHG16, AC015802.4, SNORD1B, MXRA7, AC005837.4, ENSG00000267168, RNU6-97P, LINC00868, AC068594.1, AC111182.1, SYNGR2, TK1, AFMID,
ENSG00000267624, PGS1, USP36, AC100791.2, CARD14, RNF213-AS1, ENSG00000290024, LOC124904076, BAIAP2, BAIAP2-DT, AC027601.4, SLC38A10, TMEM105, AC145207.2, ARHGDIA, ANAPC11, ALYREF, ENSG00000263585, ASPSCR1, LRRC45, CENPX, DCXR, DCXR-DT, AC129510.1, LINC01970,
TEX19, ENSG00000279744, ENSG00000263063, AC130371.1, AC144831.1, MIR8078, TYMS, ENSG00000176912, ENOSF1, ENSG00000263551, AP005328.1, AP005136.3, AP001011.1, LPIN2, LOC124900407, ENSG00000277447, ENSG00000263460, ENSG00000266373, AP002478.2, RNU6-831P, DLGAP1-AS3, ENSG00000266153, SCML2P1, AP000897.1, TWSG1,
TWSG1-DT, AP001033.3, AP005432.1, ENSG00000263627, ENSG00000266891, AP005271.1, AP006219.2, AP006219.3, LINC01254, NAPG, AP001180.2, ENSG00000264714, ENSG00000267165, MPPE1, AP001269.4, IMPA2, ENSG00000267533, AP005264.1, TUBB6, SPIRE1, AP005482.2, CEP192, ENSG00000266969, AP005131.2, MC2R,
ZNF519, RNU6-316P, ENSG00000283294, ROCK1, AC015878.2, AC106037.3, MIB1, ENSG00000264289, CTAGE1, ATP7BP1, SLC35D4, RIOK3, NPC1, AC007922.1, AQP4-AS1, CDH2, DSC1, DSG4, DSG1-AS1, DSG2, DSG2-AS1, CCDC178, ENSG00000289867, ZNF24, GALNT1,
RMP24, ENSG00000286716, AC100781.1, RPL17P45, AC087683.2, KRT8P5, SETBP1-DT, AC023421.1, LOC124904294, KATNAL2, ENSG00000279366, CTIF, ENSG00000279629, ENSG00000202093, RPL17, AC090227.3, ACAA2, SCARNA17, ENSG00000267322, RNA5SP457, MBD1, CXXC1, MRO, SMAD4, MEX3C,
MIR4528, C18orf54, STARD6, DYNAPP3, ENSG00000267325, ENSG00000267146, NARS1, MIR3591, MIR122, ALPK2-AS1, MALT1-AS1, ENSG00000266946, ZNF532, SEC11C, RPLP0P12, AC105094.1, AC027514.1, AC022726.2, KDSR, KDSR-DT, VPS4B, HMSD, LINC01538, ENSG00000264040, AKR1B10P2,
AC040896.1, LOC100421257, CBLN2, ENSG00000263958, TIMM21, FBXO15, CNDP2, AC009704.2, CNDP1, TSHZ1, LINC01898, ZNF516-AS1, ZNF516-DT, ZNF236, ZNF236-DT, AC125437.3, ENSG00000279397, AC010641.2, PTBP1, WDR18, ABCA7, POLR2E, GPX4, SBNO2, ENSG00000267736,
CIRBP-AS1, DAZAP1, AC027307.3, PLK5, AC027307.1, ADAMTSL5, RNU6-1223P, ATP8B3, KLF16, AC012615.1, ABHD17A, CSNK1G2, DOT1L, OAZ1, ENSG00000273734, SPPL2B, LSM7, LINC01775, GADD45B, RNU6-993P, SLC39A3, ENSG00000267001, ZNF555, S1PR4, ENSG00000289471,
NCLN, LOC105372244, NFIC, SMIM24, DOHH, FZR1, PIP5K1C, MRPL54, EEF2, PIAS4, MAP2K2, UBXN6, AC011498.1, MIR7-3HG, UHRF1, ENSG00000267550, PTPRS, SAFB2, SAFB, MICOS13, CATSPERD, LONP1, DUS3L, FUT5, CLPP,
AC011491.3, ALKBH7, PSPN, GTF2F1, MIR6790, KHSRP, DENND1C, MIR6791, VAV1, ENSG00000290427, ZNF557, PEX11G, MCOLN1, ENSG00000268614, CAMSAP3, XAB2, ENSG00000269711, RPL21P129, TIMM44, AC010336.8, ELAVL1, ENSG00000289255, CD320, ENSG00000167774, RPS28,
NDUFA7, ZNF426, ZNF426-DT, ENSG00000196605, PIN1, PIN1-DT, C3P1, MIR5589, SHFL, EIF3G, AC011511.3, RAVER1, AC114271.1, ICAM3, CDC37, MIR1181, KEAP1, S1PR5, CDKN2D, YIPF2, TIMM29, RN7SL192P, SPC24, ENSG00000267174, CCDC159,
SWSAP1, AC024575.1, ZNF653, ENSG00000267477, ZNF491, AC008543.5, ZNF440, AC008543.4, ENSG00000278897, ZNF700, ENSG00000267179, ENSG00000286098, ZNF563, ZNF443, ENSG00000268870, ZNF709, ENSG00000269755, MTND2P40, TRIR, MIR5684, PRDX2, RNASEH2A, SYCE2, NFIX, C19orf67,
ENSG00000141858, ADGRL1, DDX39A, GIPC1, ADGRE2, ENSG00000269678, AC005776.2, AKAP8L, WIZ, RASAL3, ENSG00000225067, OR10H2, ZNF861P, CYP4F36P, ENSG00000267517, ENSG00000279198, CIB3, KLF2, ENSG00000289330, C19orf44, CALR3, AC024075.3, NWD1, MYO9B, HAUS8,
BABAM1, ENSG00000269307, ANO8, GTPBP3, AC010463.2, NIBAN3, FCHO1, JAK3, ARRDC2, PIK3R2, ENSG00000268173, REX1BD, HOMER3, ENSG00000064489, ENSG00000213999, GATAD2A, ZNF506, ENSG00000267581, ENSG00000268070, ENSG00000267383, BNIP3P20, ZNF626, ENSG00000269110, ZNF430, ZNF431,
ZNF738, ZNF493, ENSG00000269237, LOC105372321, LINC00664, AC123912.4, ZNF729, ZNF99, ENSG00000268105, ENSG00000269837, LINC01224, RPSA2, ZNF276-AS1, ENSG00000266906, AC005580.1, AC005381.1, AC005394.1, URI1, AC008507.2, ENSG00000266910, ENSG00000267692, ZNF536, LINC01791, ENSG00000278875, LINC03103,
RNA5SP472, DPY19L3, DPY19L3-DT, PDCD5, ANKRD27, RGS9BP, SLC7A9, CEP89, FAAP24, ENSG00000267611, PEPD, GPI, PDCD2L, ZNF302, SCGB2B2, ENSG00000279329, LINC02965, ZNF792, FXYD3, ENSG00000288942, USF2, HAUS5, HAUS5-DT, RBM42, COX6B1,
U2AF1L4, ENSG00000188223, PSENEN, ENSG00000267120, PROSER3, NPHS1, APLP1, HCST, NFKBID, SYNE4, OVOL3, CAPNS1, ZNF790-AS1, RPL31P61, ZNF571-AS1, ZNF607, ENSG00000267552, EIF3K, AC104534.1, RINL, ENSG00000213926, ENSG00000290031, PAF1, MED29, ENSG00000288919,
EID2B, AC011500.3, DYRK1B, FBL, ENSG00000187534, ZNF780B, SERTAD1, AC010271.2, LTBP4, ENSG00000237118, CYP2A7, AXL, TGFB1, B9D2, DMAC2, CEACAM6, ZNF574, ENSG00000289115, DEDD2, CIC, TMEM145, PSG8, PSG10P, PSG11, ZNF575,
ETHE1, ZNF576, IRGQ, SRRM5, ZNF428, RN7SL368P, ZNF155, ZNF224, ZNF226, AC138470.2, ENSG00000267590, PVR, ENSG00000279095, CEACAM16-AS1, CBLC, APOC1, CLPTM1, RELB, CKM, POLR1G, MIR330, ENSG00000279407, ENSG00000267395, DMWD, FOXA3,
PNMA8A, STRN4, FKRP, ARHGAP35, TMEM160, ZC3H4, C5AR2, SLC8A2, BICRA, AC010519.1, BICRA-AS2, PLA2G4C-AS1, AC011466.1, CYTH2, LOC105372430, LMTK3, DBP, SEC1P, CA11, HSD17B14, NUCB1, ENSG00000267685, RN7SL708P, AC011450.1, TEAD2,
DKKL1, RPL13A, MIR150, PRR12, RRAS, MED25, PNKP, IL4I1, ATF5, NUP62, MIR4751, VRK3, ZNF473, ENSG00000287001, KCNC3, NAPSA, GARIN5A, EMC10, JOSD2, SYT3, LOC105372441, KLK6, AC011483.1, KLK13, AC063977.6,
MIR8074, ENSG00000269403, LIM2, SIGLEC6, ENSG00000269130, ENSG00000268267, SPACA6, ZNF841, ZNF836, ENSG00000267827, AC010320.1, ZNF480, AC010320.3, ZNF528, ZNF528-AS1, ENSG00000278543, ZNF468, ZNF816, ZNF816-ZNF321P, ZNF160, ZNF415, ZNF525, AC022137.4, VN1R103P, MIR519C,
ENSG00000238150, PRKCG, CACNG7, NDUFA3, PRPF31, TFPT, ENSG00000251431, LAIR1, AC245884.1, AC245884.9, AC245884.8, ENSG00000213016, KIR3DX1, KIR3DL2, FCAR, PPP1R12C, ENSG00000267507, TNNT1, DNAAF3-AS1, BRSK1, RPL28, NAT14, ZNF865, ZNF581, ENSG00000267689,
RN7SKP109, LINC01864, ZNF583, ZNF71, ZIM2-AS1, ZIM3, ZNF543, ZNF304, AC005261.2, ZNF547, TRAPPC2B, ENSG00000268133, ZNF548, ENSG00000269533, ENSG00000268533, ZNF17, ZNF749, ZNF530, ZNF671, ENSG00000270804, RPS5, MIR4754, RNF225, ZNF584, ENSG00000232098,
ZNF446, AC012313.7, FAM110C, TMEM18, TMEM18-DT, AC092159.3, AC113607.1, ENSG00000290112, ENSG00000288786, AC019118.2, ADI1, LOC124907725, AC108488.1, RNASEH1, RNASEH1-DT, ENSG00000286905, ENSG00000188765, AC108025.1, AC017076.1, ENSG00000230515, LINC01871, AC007463.2, ENSG00000235665, ENSG00000225642, MBOAT2,
ASAP2, CPSF3, ADAM17, ENSG00000271855, ENSG00000243491, LOC105373422, AC104794.5, HPCAL1, FLJ33534, CIMIP5, SLC66A3, ROCK2, AC099344.2, LINC00570, LOC105373429, E2F6, LPIN1, MIR3681, AC009486.1, AC130710.1, ENSG00000271315, ENSG00000224400, AC104623.1, RDH14, LINC01376,
ENSG00000213403, PUM2, AC023137.1, NDUFAF2P1, LINC02850, TDRD15, RN7SKP27, AC012506.3, SF3B6, FAM228B, ENSG00000233747, ADCY3, DNAJC27, DNAJC27-AS1, AC013267.2, ENSG00000237629, RAB10, ENSG00000286707, RPL37P11, SLC35F6, PREB, SNX17, ZNF513, IFT172, GCKR,
LINC01460, BABAM2, RBKS, FAM133EP, BABAM2-AS2, PPP1CB, SPDYA, AC097724.1, TRMT61B, AC016907.2, CAPN13, CAPN14, ENSG00000270422, AL121652.1, LINC00486, ENSG00000223951, LTBP1, ENSG00000119812, AC008170.1, CRIM1, CRIM1-DT, FEZ2, STRN, NDUFAF7, PRKD3,
HNRNPLL, ARHGEF33, ENSG00000252473, LOC100419512, HNRNPA1P57, LINC01913, LINC01914, AC013480.1, LOC124900542, ZFP36L2, THADA, C1GALT1C1L, LINC01833, ENSG00000278957, SIX2, PRKCE, ENSG00000232696, EPAS1, RHOQ, ATP6V1E2, ENSG00000239332, EPCAM, ENSG00000234690, MSH2, ENSG00000201010,
MIR8485, LINC01867, ENSG00000241114, ENSG00000289065, EML6, PRORSD1P, AC012358.3, LOC124900537, PPP4R3B, ENSG00000271894, RNA5SP93, ENSG00000271115, AC007100.1, DEMA1, ENSG00000271889, USP34, USP34-DT, RN7SL51P, ENSG00000230595, ENSG00000226756, SLC1A4, LINC02576, CEP68, AC092669.1, AC023115.1,
ETAA1, PPP3R1, PPP3R1-AS1, PLEK, ENSG00000203395, NFU1, GMCL1, LINC01816, C2orf42, TGFA, ADD2, FIGLA, OR7E91P, ENSG00000289615, PRADC1, CCT7, EGR4, ALMS1, ENSG00000285068, ENSG00000279201, AC073263.2, TAF13P2, WDR54, ENSG00000159239, C2orf81,
WBP1, MRPL53, LOXL3, HK2, HK2-DT, MIR5000, RNA5SP98, AC016716.2, LRRTM1, ENSG00000200890, RPL37P10, AC106874.1, SUCLG1, ENSG00000289076, ENSG00000235847, AC022210.2, TCF7L1-IT1, TGOLN2, ENSG00000290110, ELMOD3, VAMP5, C2orf68, GNLY, ATOH8, IMMT,
AC009309.1, MRPL35, CHMP3-AS1, KRCC1, LOC107985911, ENSG00000291142, AC103563.2, FAHD2A, ENSG00000233275, TRIM64FP, ENSG00000291126, ITPRIPL1, NEURL3, KANSL3, LMAN2L, CNNM4, CNNM3, ENSG00000289135, ANKRD36, COX5B, LOC124900516, ZAP70, TMEM131, AC092675.1, MITD1,
MRPL30, AC018690.1, ENSG00000270699, ENSG00000238029, ENSG00000281162, IL33R, AC007278.1, SLC9A2, ENSG00000234177, AC018730.1, LINC01159, MRPS9, TGFBRAP1, UXS1, GCC2, CCDC138, SEPTIN10, MTLN, AC114776.1, BCL2L11, MIR4435-2HG, ENSG00000236307, ENSG00000225496, ZC3H6, POLR1B,
CHCHD5, CKAP2L, IL36RN, PAX8, ZNG1B, MIR1302-3, ENSG00000287165, WASH2P, SLC35F5, ACTR3-AS1, ENSG00000279957, DPP10, DPP10-AS1, AC064856.1, RPL17P15, EPB41L5, LINC01101, NIFK, ELOAP1, NIFKP9, POLR2D, SAP130, AC068483.1, ENSG00000234398, VMA22,
IMP4, AC140481.2, GPR148, ARHGEF4, SMIM39, NF1P8, SMPD4BP, MZT2A, AC093838.1, ENSG00000234060, ZRANB3, UBXN4, LCT-AS1, MANEALP1, ENSG00000237939, LINC01853, MTND5P24, ZEB2-AS1, ENSG00000276706, ENSG00000289474, ENSG00000286335, MMADHC, ARL5A, RPRM, AC061961.1,
RNU6-546P, NR4A2, ENSG00000286530, GALNT5, AC013731.1, CCDC148-AS1, PKP4, DAPL1, BAZ2B-AS1, BAZ2B, MARCHF7, AC009961.1, ENSG00000225813, EIF3EP2, LOC101929532, IFIH1, GCA, COBLL1, SCN3A, SCN2A, GALNT3, ENSG00000236107, B3GALT1, AC073050.1, CERS6,
NOSTRIN, BBS5, ENSG00000251569, PPIG, UBR3, ENSG00000213981, GORASP2, ENSG00000288958, DLX1, DLX2, DLX2-DT, PDK1, ENSG00000225205, LOC124906146, RPL5P7, CHRNA1, LNPK, HOXD8, ENSG00000226363, PPIAP67, ENSG00000237053, HNRNPA3, AC079305.3, MIR4444-1, AGPS,
AC011998.3, CHROMR, PRKRA, FKBP7, TTN, RNU7-104P, ENSG00000213126, NCKAP1, ENSG00000272800, AC021851.2, AC093639.1, FAM171B, ENSG00000227227, CALCRL, PMS1, ORMDL1, STAT4-AS1, ENSG00000280083, ENSG00000230611, MYO1B, MYO1B-AS1, LOC729254, PCGEM1, AC114760.2, RN7SL820P,
ENSG00000282836, LOC124900529, ENSG00000224442, COQ10B, AC020550.2, PLCL1, ENSG00000225421, SEPHS1P6, SPATS2L, KCTD18, ENSG00000284084, ENSG00000290905, ENSG00000291279, ORC2, SCYL2P1, RNU6-651P, FZD7, AC069148.1, SNORD70, AC064836.4, BMPR2, AC064836.3, ENSG00000289490, NBEAL1, AC080075.1,
CTLA4, LOC100419685, EEF1B2, SNORD51, SNORA41, snoZ196, ENSG00000279220, AC007879.2, CREB1, CCNYL1, RNU6-360P, PLEKHM3, LOC100533727, AC019185.2, MEAF6P1, MAP2, RPE, ENSG00000229127, KANSL1L, LINC01878, AC079610.1, SPAG16, ENSG00000196096, AC068051.1, BARD1,
SNHG31, AC012462.2, AC122136.1, ENSG00000223874, DIRC3, ARPC2, WNT10A, CNPPD1, RETREG2, ENSG00000290093, ZFAND2B, ANKZF1, ATG9A, PTPRN, CHPF, LOC124908064, AC009955.2, ENSG00000231802, AC067956.1, AC093843.2, EPHA4, AC079834.2, ENSG00000234446, RPL23AP28, GAPDHP49,
FARSB, ENSG00000233751, ENSG00000234193, SCG2, NYAP2, COL4A4, COL4A3, MFF, MFF-DT, ENSG00000272237, PID1, SP100, ENSG00000183022, SNORD20, NUCLEOLIN, NMUR1, PDE6D, ENSG00000237126, INPP5D, ATG16L1, USP40, UGT1A10, UGT1A6, AC097713.1, LINC01891,
ARL4C, LOC101927896, SH3BP4, ACKR3, LOC93463, COPS8, COPS8-DT, RAB17, SCLY, ASB1, AC016999.1, AC079612.2, NDUFA10, AC124861.1, ANKMY1, ENSG00000219159, AC104841.1, STK25, ENSG00000289555, BOK, LOC105373974, THAP4, LOC285097, DEFB126, NRSN2,
RBCK1, SRXN1, SLC52A3, RSPO4, SIRPB1, ENSG00000260861, LOC100289473, PDYN-AS1, ENSG00000256566, IDH3B, ENSG00000228293, PTPRA, OXT, ATRN, RPL7AP12, RASSF2, TMEM230, SHLD1, RN7SL498P, AL035461.2, MCM8-AS1, ENSG00000182621, LAMP5, LAMP5-AS1, AL353612.1,
AL023913.1, ENSG00000230750, MIR6870, RNU6-228P, MACROD2-AS1, ENSAP1, KIF16B, RPL7AP13, RNU1-131P, BFSP1, SNX5, MGME1, OVOL2, AL049646.3, RBBP9, SEC23B, SMIM26, ENSG00000284776, LINC00652, AL121761.1, NAA20, CFAP61, CRNKL1, RN7SL690P, INSM1,
KIZ, RPS15AP1, ENSG00000278041, LINC01427, LOC124904963, NXT1, NAPB, CST3, ENSG00000290390, ACSS1, LOC124904882, ENTPD6, NINL, ZNF337, ENSG00000226465, ENSG00000175170, ENSG00000227195, ENSG00000277112, ENSG00000290900, DEFB119, ID1, ENSG00000289875, TPX2, ENSG00000289492, AL031658.2,
HCK, POFUT1, PLAGL2, KIF3B, ENSG00000287850, ASXL1, AL133343.1, CDK5RAP1, ENSG00000288878, SNTA1, E2F1, ASIP, ITCH, ENSG00000289720, CDC42P1, ENSG00000236388, NCOA6, TRPC4AP, LOC124900460, EDEM2, EIF6, C20orf173, CPNE1, RBM12, SLA2,
MANBAL, AL034422.1, SRC, SNORA60, SNORA71E, ENSG00000199691, RN7SL116P, SACK1D, DHX35, ENSG00000261431, TOP1, AL031667.3, CHD6, AL049812.2, ENSG00000233711, SRSF6, ENSG00000288000, IFT52, Z98752.4, TOX2, GDAP1L1, FITM2, TTPAL, ENSG00000283440, YWHAB,
AL008725.1, TOMM34, ENSG00000289172, SLPI, AL031663.3, SPINT3, ENSG00000229900, WFDC11, RNU6ATAC38P, ZNF334, LOC100131496, LOC101927377, ENSG00000289329, RPL35AP, SULF2, LINC01523, ARFGEF2, ZNFX1, SNORD12C, ENSG00000274760, ENSG00000277830, SNAI1, PEDS1-UBE2V1, PEDS1, PTPN1,
RIPOR3, BCAS4, RPL36P1, TSHZ2, AC006076.1, CYP24A1, MC3R, AL139824.1, CASS4, RAE1, RBM38, ENSG00000218018, ENSG00000124097, ZBP1, RAB22A, ENSG00000291067, APCDD1L, ZNF831, EDN3, SYCP2, PPP1R3D, FAM217B, ENSG00000289577, MIR3195, LSM14B,
PSMA7, SS18L1, ADRM1, LAMA5, PPDPF, PTK6, GMEB2, MHENCR, DNAJC5, ENSG00000275945, ENSG00000187172, ENSG00000278678, LOC105377134, USP25, ENSG00000214976, AP001172.2, CXADR, C21orf91, ENSG00000230198, AP000233.1, LINC00515, JAM2, LINC01697, LINC00161, LOC124905065,
BACH1-IT1, KRTAP6-2, TIAM1-AS1, SOD1, ENSG00000234509, MIS18A, ENSG00000252045, CFAP298, CFAP298-TCP10L, IFNAR2, ATP5PO, LINC01426, ENSG00000189089, MORC3, AP000692.2, HLCS, TTC3, PIGP, ENSG00000289927, LINC00114, GET1, GET1-SH3BGR, PCP4, ENSG00000280109, RIPK4,
ENSG00000289513, ZBTB21, UMODL1-AS1, ABCG1, RNA5SP492, TFF2, TMPRSS3, WDR4, PKNOX1, CSTB, TMEM97P1, ENSG00000226543, ENSG00000289546, TRAPPC10, AP001062.3, AP001063.1, TRPM2, ENSG00000228709, KRTAP12-3, KRTAP12-5P, SUMO3, SLX9, LINC01547, POFUT2, ENSG00000223768,
MIR6815, ENSG00000205424, AJ011931.1, AJ239328.1, LOC101928796, FTCD, PCNT, LOC128092249, XKR3, CECR3, ENSG00000229492, ENSG00000228045, MIR3198-1, LINC00528, MICAL3, ENSG00000283366, SLC25A1, ENSG00000287146, HIRA, SEPTIN5, SEPT5-GP1BB, DGCR8, ZDHHC8, MIR1286, PPIL2,
AP000553.9, RNA5SP493, MAPK1, PRAMENP, IGLVV-66, ENSG00000227710, IGLV6-57, IGLVIV-53, VPREB1, IGLV7-46, ENSG00000232603, IGLV2-18, ENSG00000275772, IGLV3-9, ENSG00000289120, IGLV2-8, MIR650, IGLV3-7, ENSG00000226420, ENSG00000253234, RSPH14, AP000345.3, GUSBP11, ENSG00000290440, ZNF70,
SMARCB1, CABIN1, ENSG00000215464, ENSG00000182351, KIAA1671, LRP5L, RPS3AP55, ASPHD2, ENSG00000278404, ENSG00000224027, TTC28, ZNRF3-AS1, C22orf31, RHBDD3, EWSR1, GAS2L1, AP1B1, ENSG00000290778, LOC102723305, LOC105372988, ENSG00000248751, TBC1D10A, LOC105372990, OSBP2, AC004542.1,
AC004542.2, SMTN, RNF185, MIR3928, SFI1, RTCB, LINC01640, ENSG00000232073, ACO2P1, ENSG00000238153, HMGXB4, MCM5, RBFOX2, APOL2, MIR6819, MYH9-DT, AL022313.2, TXN2, FOXRED2, PVALB, LL22NC01-81G9.3, ENSG00000287236, PDXP-DT, PDXP, RN7SL385P,
LGALS1, ENSG00000100101, NOL12, ANKRD54, MIR658, POLR2F, C22orf23, PICK1, TMEM184B, DMC1, AL022318.1, LOC107985563, APOBEC3G, CBX7, SNORD83B, SGSM3, ENSG00000229999, JTBP1, ST13, XPNPEP3, ENSG00000235513, ZC3H7B, POLR3H, DESI1, XRCC6,
SHISA8, CENPM, SMIM45, SLC25A5P1, AC254562.2, AC254562.3, CYB5R3, ENSG00000226989, ARFGAP3, MCAT, LINC01639, PNPLA3, SAMM50, KIAA0930, AL008718.2, ATXN10, FP325332.1, GTSE1, GTSE1-DT, CERK, TRCR1, BX284656.1, BRD1, PIM3, MIR6821,
MLC1, TRABD, AL022328.3, PPP6R2, NCAPH2, LMF2, SCO2, ENSG00000273272, KLHDC7B-DT, ENSG00000289947, SYCE3, ARSA, ENSG00000289244, AC000050.1, RNU6-409P, CHL1-AS1, LRRN1, ARL8B, EDEM1, AC026202.3, OXTR, THUMPD3, AC026191.1, CRELD1, EMC3,
ENSG00000291224, TATDN2, ENSG00000289763, ATG7, TIMP4, ENSG00000288952, MKRN2OS, MKRN2, CAND2, SNORA7A, NUP210, FBLN2, FAM194C, AC090957.1, FGD5-AS1, RBSN, ENSG00000289750, SH3BP5, ENSG00000226427, EAF1, METTL6, PLCL2, BALR6, ENSG00000287069, MIR3135A,
NR1D2, ENSG00000224237, ENSG00000223968, ENSG00000272282, MTND4LP9, CMTM7, DYNC1LI1, CNOT10, SUGT1P2, PDCD6IP, PDCD6IP-DT, LINC01811, AC007483.1, ARPP21, DCLK3, GOLGA4, RNA5SP129, ITGA9, PLCD1, OXSR1, SLC22A14, ACVR2B-AS1, RNU6-1227P, WDR48, SCN11A,
ENSG00000284669, AC092053.2, ENSG00000287958, CX3CR1, SLC25A38, AC104850.2, MYRIP, RPL14, ZNF620, EEF1GP3, ENSG00000289169, ENSG00000252409, LOC124900553, LOC124906232, ENSG00000285539, CCDC13-AS1, CCDC13-AS2, AC092042.4, AC006058.3, ZNF852, ENSG00000186448, ENSG00000233509, ZNF35, TGM4, EXOSC7,
FYCO1, ENSG00000288717, ENSG00000288703, CCR1, ENSG00000288718, MRPL57P3, SETD2, ENSG00000227398, SCAP, MAP4, CAMP, UQCRC1, IP6K2, SLC25A20, P4HTM, LOC124909376, WDR6, DALRD3, NDUFAF3, MIR191, IMPDH2, AC137630.3, USP19, KLHDC8B, GPX1,
RHOA, ENSG00000290318, RNA5SP130, BSN, BSN-DT, AMIGO3, TRAIP, MIR5787, MIR6872, TUSC2, ENSG00000235058, NPRL2, CYB561D2, ENSG00000272104, ENSG00000288988, RBM15B, PARP3, RRP9, ABHD14A-ACY1, ABHD14A, ACY1, PHF7, NISCH, PRKCD, DCP1A,
WNT5A-AS1, CCDC66, APPL1, HESX1, DNAH12, FLNB, PDHB, ACOX2, CFAP20DC, ENSG00000243295, AC138057.1, AC093418.1, LOC124906379, CEP15, RN7SL863P, PSMD6, LOC124906380, EOGT, ENSG00000244513, TMF1, LMOD3, LINC00877, MTCO3P47, GXYLT2, PPP4R2,
MRPS17P3, ENSG00000242195, AC092825.1, AC132660.2, ENSG00000288780, ZNF654, LOC128031834, ENSG00000241535, OR5H15, DCBLD2, LINC00973, FILIP1L, TMEM30CP, TBC1D23, AC129803.1, NIT2, TOMM70, TMEM45A, TRMT10C, ZPLD1, FCF1P3, MTND4LP3, MTND4P16, MTND3P6, LINC00636,
IFT57, AC092916.1, AC117509.1, ENSG00000283669, ATG3, CCDC80, DNAJB1P2, SPICE1, ENSG00000285943, ENSG00000239453, ZDHHC23, AC128687.2, MIR568, ZBTB20-AS5, ENSG00000241295, LINC03051, ENSG00000243276, ARHGAP31-AS1, POGLUT1, COX17, AC069444.1, ENSG00000282950, NDUFB4, NAP1L1P3, POLQ,
ILDR1, CD86, WDR5B, WDR5B-DT, ENSG00000242531, PARP15, HSPBAP1, KALRN, UMPS, ENSG00000288713, MIR5092, ENSG00000229048, LINC02614, ALG1L1P, LOC124909426, ZXDC, MCM2, ABTB1, SEC61A1, POU5F1P6, AC112484.3, ENSG00000290242, RAB43, ISY1, ISY1-RAB43,
ENSG00000288996, COPG1, PIK3R4, ENSG00000250592, NUDT16, ENSG00000289118, NPHP3, NPHP3-AS1, NPHP3-ACAD11, ENSG00000251011, CDV3, ENSG00000242337, SRPRB, AC080128.2, ENSG00000240006, AMOTL2, RNU6-1174P, RNU6-789P, AC096992.3, NCK1, NCK1-DT, ENSG00000249407, LINC01210, DZIP1L, A4GNT,
DBR1, CEP70, FAIM, ENSG00000276304, PISRT1, CLSTN2, RASA2, ENSG00000279147, PLSCR1, ZIC4, AC092958.3, AC092958.2, ENSG00000241993, HMGB1P30, ENSG00000243822, EEF1A1P45, ENSG00000241143, EIF2A, LOC101928105, SIAH2, ENSG00000289005, MED12L, SETP11, ENSG00000250271, ENSG00000290514
